MALL (Homo sapiens): relations recorded in curated interaction databases

MALL interacts with ACTR3C (BioGRID) [PMID 33961781]; AMIGO1 (IntAct/BioGRID) [PMID 32296183]; APOB (BioGRID) [PMID 33961781]; AQP6 (IntAct/BioGRID) [PMID 32296183]; ARGLU1 (BioGRID) [PMID 33961781]; ARL13B (IntAct/BioGRID) [PMID 32296183]; ATP5PF (IntAct/BioGRID) [PMID 32296183]; BEST2 (IntAct/BioGRID) [PMID 32296183]; BNIP3 (IntAct/BioGRID) [PMID 32296183]; BNIP3L (IntAct/BioGRID) [PMID 32296183]; BRI3 (IntAct/BioGRID) [PMID 32296183]; BSCL2 (IntAct/BioGRID) [PMID 32296183]; CACTIN (BioGRID) [PMID 33961781]; CAV1 (BioGRID/HPRD) [PMID 1294831, 11294831]; CAV2 (BioGRID/HPRD) [PMID 11294831]; CD79A (IntAct/BioGRID) [PMID 32296183]; CDK11B (BioGRID) [PMID 33961781]; CDK12 (BioGRID) [PMID 33961781]; CKAP4 (BioGRID) [PMID 33961781]; CLDN7 (IntAct/BioGRID) [PMID 32296183]; CLDN9 (IntAct/BioGRID) [PMID 32296183]; CLEC10A (IntAct/BioGRID) [PMID 32296183]; CLEC12B (IntAct/BioGRID) [PMID 32296183]; CLEC14A (IntAct/BioGRID) [PMID 32296183]; CPLX4 (IntAct/BioGRID) [PMID 32296183].
MALL interacts with CPSF4 (BioGRID) [PMID 33961781]; CREB3 (IntAct/BioGRID/HPRD) [PMID 16189514]; CREB3L1 (IntAct/BioGRID) [PMID 32296183]; CRHR2 (IntAct/BioGRID) [PMID 32296183]; CSE1L (BioGRID) [PMID 33961781]; CSNK1G1 (BioGRID) [PMID 33961781]; CSNK1G2 (BioGRID) [PMID 33961781]; CSNK1G3 (BioGRID) [PMID 33961781]; CTLA4 (IntAct/BioGRID) [PMID 32296183]; CWC25 (BioGRID) [PMID 33961781]; DAGLA (IntAct/BioGRID) [PMID 32296183]; DCBLD2 (IntAct/BioGRID) [PMID 32296183]; DDX46 (BioGRID) [PMID 33961781]; DIDO1 (BioGRID) [PMID 33961781]; DNTTIP2 (BioGRID) [PMID 33961781]; DOCK7 (BioGRID) [PMID 33961781]; EEPD1 (BioGRID) [PMID 33961781]; EFR3A (BioGRID) [PMID 33961781]; ELOVL2 (IntAct/BioGRID) [PMID 32296183]; ELOVL4 (IntAct/BioGRID) [PMID 32296183]; EMP1 (IntAct/BioGRID) [PMID 32296183]; EPHA2 (BioGRID) [PMID 33961781]; EPHA7 (BioGRID) [PMID 33961781]; EPHB1 (BioGRID) [PMID 33961781]; EVI2A (IntAct/BioGRID) [PMID 32296183].
MALL interacts with EWSR1 (BioGRID) [PMID 33961781]; FAM162A (BioGRID) [PMID 33961781]; FCGR1A (IntAct/BioGRID) [PMID 32296183]; FFAR2 (IntAct/BioGRID) [PMID 32296183]; FNDC9 (IntAct/BioGRID) [PMID 32296183]; FYN (BioGRID) [PMID 33961781]; GGT7 (IntAct/BioGRID) [PMID 25416956, 32296183]; GJA8 (IntAct/BioGRID) [PMID 32296183]; GK (BioGRID) [PMID 33961781]; GPA33 (IntAct/BioGRID) [PMID 32296183]; GPR89A (BioGRID) [PMID 33961781]; GPR89B (BioGRID) [PMID 33961781]; IL7R (IntAct/BioGRID) [PMID 32296183]; KASH5 (IntAct/BioGRID) [PMID 25416956]; KHDRBS3 (BioGRID) [PMID 33961781]; KLRC1 (IntAct/BioGRID) [PMID 32296183]; LDLRAD1 (IntAct/BioGRID) [PMID 25416956, 31515488, 32296183]; LEPROTL1 (IntAct/BioGRID) [PMID 32296183]; LMNA (BioGRID) [PMID 24623722]; LRCH3 (BioGRID) [PMID 33961781]; MANBAL (IntAct/BioGRID) [PMID 32296183]; MCEMP1 (IntAct/BioGRID) [PMID 32296183]; MPRIP (BioGRID) [PMID 33961781]; MS4A12 (IntAct/BioGRID) [PMID 25416956, 32296183]; MSR1 (IntAct/BioGRID) [PMID 25416956, 32296183].
MALL interacts with MUC1 (IntAct/BioGRID) [PMID 32296183]; MYH14 (BioGRID) [PMID 33961781]; MYO1E (BioGRID) [PMID 33961781]; MYO5A (BioGRID) [PMID 33961781]; MYO5B (BioGRID) [PMID 33961781]; NKAPD1 (BioGRID) [PMID 33961781]; NOC4L (BioGRID) [PMID 33961781]; NOP14 (BioGRID) [PMID 33961781]; OPRM1 (IntAct/BioGRID) [PMID 32296183]; PAXBP1 (BioGRID) [PMID 33961781]; PGRMC2 (IntAct/BioGRID) [PMID 32296183]; PHB1 (BioGRID) [PMID 33961781]; PHB2 (BioGRID) [PMID 33961781]; PHF3 (BioGRID) [PMID 33961781]; PIGN (BioGRID) [PMID 33961781]; PLA2G2E (IntAct/BioGRID) [PMID 32296183]; PPHLN1 (BioGRID) [PMID 33961781]; PPIG (BioGRID) [PMID 33961781]; PPP1R12A (BioGRID) [PMID 33961781]; PRPF38A (BioGRID) [PMID 33961781]; PRPF38B (BioGRID) [PMID 33961781]; RABL3 (BioGRID) [PMID 33961781]; RAI14 (BioGRID) [PMID 33961781]; RBMXL1 (BioGRID) [PMID 33961781]; REEP5 (BioGRID) [PMID 33961781].
MALL interacts with REEP6 (BioGRID) [PMID 33961781]; RETREG3 (IntAct/BioGRID) [PMID 32296183]; RFTN1 (BioGRID) [PMID 33961781]; RNF185 (IntAct/BioGRID) [PMID 32296183]; RP9 (BioGRID) [PMID 33961781]; RRP36 (BioGRID) [PMID 33961781]; RSPRY1 (BioGRID) [PMID 33961781]; RSRC1 (BioGRID) [PMID 33961781]; RSRC2 (BioGRID) [PMID 33961781]; RTN2 (BioGRID) [PMID 33961781]; RTN4 (BioGRID) [PMID 33961781]; SAFB2 (BioGRID) [PMID 33961781]; SFSWAP (BioGRID) [PMID 33961781]; SH2D3C (IntAct/BioGRID) [PMID 31980649]; SIGLEC6 (IntAct/BioGRID) [PMID 32296183]; SIT1 (IntAct/BioGRID) [PMID 32296183]; SLC10A1 (IntAct/BioGRID) [PMID 32296183]; SLC10A6 (IntAct/BioGRID) [PMID 32296183]; SLC18A1 (IntAct/BioGRID) [PMID 32296183]; SLC35C2 (IntAct/BioGRID) [PMID 32296183]; SLTM (BioGRID) [PMID 33961781]; SNIP1 (BioGRID) [PMID 33961781]; SOAT1 (BioGRID) [PMID 33961781]; STMN4 (IntAct/BioGRID) [PMID 32296183]; STX1A (IntAct/BioGRID) [PMID 32296183].
MALL interacts with STX4 (BioGRID) [PMID 33961781]; SVIL (BioGRID) [PMID 33961781]; SYNE4 (IntAct/BioGRID) [PMID 25416956, 32296183]; SYT2 (IntAct/BioGRID) [PMID 32296183]; TJP2 (BioGRID) [PMID 33961781]; TMEM139 (IntAct/BioGRID) [PMID 32296183]; TMEM182 (IntAct/BioGRID) [PMID 32296183]; TMEM245 (BioGRID) [PMID 33961781]; TMEM248 (IntAct/BioGRID) [PMID 32296183]; TMEM31 (BioGRID) [PMID 32296183]; TMEM80 (IntAct/BioGRID) [PMID 32296183]; TMOD2 (BioGRID) [PMID 33961781]; TMX2 (IntAct/BioGRID) [PMID 32296183]; UBE2I (BioGRID) [PMID 32296183]; UTP11 (BioGRID) [PMID 33961781]; VAMP3 (BioGRID) [PMID 33961781]; WDR33 (BioGRID) [PMID 33961781]; YES1 (BioGRID) [PMID 33961781]; YIPF3 (BioGRID) [PMID 33961781]; YLPM1 (BioGRID) [PMID 33961781]; ZC3H13 (BioGRID) [PMID 33961781]; ZC3H4 (BioGRID) [PMID 33961781]; ZNF638 (BioGRID) [PMID 33961781]; ZP3 (IntAct/BioGRID) [PMID 32296183].